GO term: establishment of Golgi localization
Species: Drosophila melanogaster
Database: Gene Ontology annotations
Description: The directed movement of the Golgi to a specific location.
Identifier: GO:0051683
Synonyms: establishment of Golgi apparatus localization; establishment of Golgi body localization; establishment of Golgi localisation
Parent terms: is a Golgi localization; is a establishment of localization in cell; is a establishment of organelle localization
Aspect: biological process
Evidence codes: IMP mutant phenotype

Genes annotated directly (3):
- Dhc64C (Dynein heavy chain 64C): involved in, IMP PMID:15908943
- Lrrk (Leucine-rich repeat kinase): involved in, IMP PMID:26216903
- lva (lava lamp): involved in, IMP PMID:15908943
